GO term: ionotropic glutamate receptor binding
Species: Homo sapiens
Database: Gene Ontology annotations
Description: Binding to an ionotropic glutamate receptor. Ionotropic glutamate receptors bind glutamate and exert an effect through the regulation of ion channels.
Identifier: GO:0035255
Parent terms: is a glutamate receptor binding
Aspect: molecular function
Evidence codes: IBA biological aspect of ancestor; IEA electronic annotation; IMP mutant phenotype; IPI physical interaction; ISS sequence or structural similarity

Genes annotated directly (16):
- CDK5 (cyclin dependent kinase 5): enables, IPI with UniProtKB:Q01097 (has input GRIN2B; occurs in hippocampal formation) PMID:24607229
- DLG1 (discs large MAGUK scaffold protein 1): enables, IBA
- DLG2 (discs large MAGUK scaffold protein 2): enables, IBA
- DLG3 (discs large MAGUK scaffold protein 3): enables, IBA
- DLG4 (discs large MAGUK scaffold protein 4): enables, ISS; IBA; IEA
- IGSF11 (immunoglobulin superfamily member 11): enables, IPI with UniProtKB:P19490 PMID:26595655; IPI with UniProtKB:P19491 PMID:26595655
- NETO1 (neuropilin and tolloid like 1): enables, IBA; IEA
- NETO2 (neuropilin and tolloid like 2): enables, IBA; IEA
- NSF (N-ethylmaleimide sensitive factor, vesicle fusing ATPase): enables, IPI with GRIA2 (part of regulation of protein localization to cell surface) PMID:12130635
- PTK2B (protein tyrosine kinase 2 beta): enables, ISS (occurs in hippocampal formation)
- SHANK1 (SH3 and multiple ankyrin repeat domains 1): enables, ISS; IBA; IEA
- SHANK2 (SH3 and multiple ankyrin repeat domains 2): enables, ISS; IBA
- SHANK3 (SH3 and multiple ankyrin repeat domains 3): enables, ISS; IBA
- SHISA6 (shisa family member 6): enables, ISS; IBA; IEA
- SQSTM1 (sequestosome 1): enables, ISS; IEA
- SRC (SRC proto-oncogene, non-receptor tyrosine kinase): enables, ISS (occurs in hippocampal formation)

Genes annotated directly: enables, IEA (14):
CACNG2, MAP1A, RAPSN, CACNG8, CDK5R1, CACNG3, CACNG4, NEDD4, OPHN1, NSG1, FLOT1, MT-ND2, DRD2, GRIPAP1

Shown not to apply (1):
- SHISA7 (shisa family member 7): enables, ISS

Complexes and other annotated entities (1):
- Amyloid-beta protein 42 oligomeric complex: enables, IPI with UniProtKB:P35439 (occurs in synaptic membrane; occurs in forebrain; positively regulates calcium ion transport into cytosol; occurs in synaptic membrane; occurs in forebrain) PMID:17308309; IMP (occurs in hippocampal neuron; has input UniProtKB:P19491) PMID:20032460; IPI with UniProtKB:P19490 (occurs in hippocampal neuron) PMID:20032460; IPI with UniProtKB:P19491, UniProtKB:P19492 (occurs in hippocampal neuron; occurs in external side of plasma membrane) PMID:20032460
